GO term: Mad-Max complex
Species: Canis lupus familiaris
Database: Gene Ontology annotations
Description: A transcriptional repressor complex that consists of a heterodimer of the bHLH-ZIP proteins Mad and Max.
Identifier: GO:0070443
Parent terms: is a RNA polymerase II transcription repressor complex
Aspect: cellular component
Evidence codes: IEA electronic annotation

Genes annotated directly (2):
- MNT (MAX network transcriptional repressor): part of, IEA
- MXI1 (MAX interactor 1, dimerization protein): part of, IEA
